Set: G63628AV
Species: Homo sapiens
Database: Harmonizome dataset GlyGen Glycosylated Proteins
Link: https://glygen.org/glycan/G63628AV
Set type: glycan
Association: protein-ligand (chemical) associations curated from protein association studies
Measurement: association by literature curation

Genes (29):
- ACE2 (angiotensin converting enzyme 2)
- APOE (apolipoprotein E)
- CD59 (CD59 molecule (CD59 blood group))
- CGA (glycoprotein hormones, alpha polypeptide)
- CGB3 (chorionic gonadotropin subunit beta 3)
- CSN1S1 (casein alpha s1)
- CSN3 (casein kappa)
- GRN (granulin precursor)
- IFNA2 (interferon alpha 2)
- IGHA1 (immunoglobulin heavy constant alpha 1)
- IGHE (immunoglobulin heavy constant epsilon)
- IL18BP (interleukin 18 binding protein)
- LAMP1 (lysosome associated membrane protein 1)
- LAMP2 (lysosome associated membrane protein 2)
- LTBP1 (latent transforming growth factor beta binding protein 1)
- LTF (lactotransferrin)
- MMP9 (matrix metallopeptidase 9)
- MUC1 (mucin 1, cell surface associated)
- MUC2 (mucin 2, oligomeric mucus/gel-forming)
- MUC4 (mucin 4, cell surface associated)
- MUC5AC (mucin 5AC, oligomeric mucus/gel-forming)
- MUC5B (mucin 5B, oligomeric mucus/gel-forming)
- NBR1 (NBR1 autophagy cargo receptor)
- PRG4 (proteoglycan 4)
- PSAP (prosaposin)
- PTPRC (protein tyrosine phosphatase receptor type C)
- SELPLG (selectin P ligand)
- YIPF3 (Yip1 domain family member 3)
- ZP3 (zona pellucida glycoprotein 3)
